FOXD4L6 (forkhead box D4 like 6)
Homo sapiens, ChEA3 tissue library, liver

Content: genes co-expressed with the factor in samples of this tissue

Co-expressed genes (300):
PDHA1P1, AC024937.6, CNTNAP3P1, AC087499.8, DEFB112, NOXRED1, PGAM1P5, OR4K6P, NUP210L, RP11-820K3.3, CHMP1AP1, CFL1P1, SLC9C2, RP4-800G7.1, OR7E89P, RP11-769N22.2, RP1-172I22.1, CTB-31C7.3, RP11-402D21.3, RP11-432M8.17, LLNLF-191C12.1, RP11-659G9.1, CTD-2555K7.1, RP11-200A13.2, GAPDHP55,
ZFAND6P1, RP11-561N12.2, RP11-365F18.1, RP11-163E9.2, RP11-497K15.1, AC073072.1, RP11-652G5.1, PCDHGA3, RP11-492M23.2, AC013470.6, PIN4P1, RP11-5G18.2, IL4, RPL6P12, AC124944.4, RPL37P23, RPS7P6, KREMEN2, IGFL3, CDRT15, HMX1, RP11-388E23.4, AC097523.1, EIF4A2P2, DND1,
NNAT, PRRX2, RP11-717A5.1, CLEC4D, RP11-242D8.3, ODAM, RPSAP49, RP11-386I14.3, AC092568.1, RPL5P26, RP11-597D13.7, RP11-321N4.5, CDC42P6, RP11-346D6.4, RP11-65B7.2, RPS5P2, CH17-260O16.1, CTD-3035D6.1, PSPH, RPL3P8, LARP4P, RP11-662B19.1, OR7E11P, ERP27, RPL7P26,
FUT9, RP4-734P14.4, ZNF34, RP11-690C23.4, CCZ1B, MPST, EEF1GP6, GHC-210E9.2, RPL37P6, RP11-98J23.2, AC110615.1, ATP6V1G1P7, NPPB, GIN1, OR7E130P, KCNMB3, AMZ2P2, RP11-692M12.5, ACTBP7, VN1R48P, RPL34P18, RP11-274B21.4, IGKV2D-30, GPR75, PVRIG2P,
GAPDHP54, RPL21P44, EXOSC3P2, PRSS2, CFAP52, RP11-476I15.5, RPS3AP25, QPCTL, RP11-59H7.1, CDK4P1, RCC2P8, RP3-423B22.5, NRL, PSPHP1, EVX1, RP11-64B16.2, RP11-56B16.2, ZNF736P9Y, STMN1P2, RUMY2, RP11-274B21.1, RPL5P11, GAPDHP74, OR56A4, AC005086.2,
DPCD, AK6, TRBV8-2, RPL17P46, TMOD1, CTC-458A3.1, IMMP1L, MPZL2, RPL39P40, AC114783.1, RP11-578F21.2, OSCP1, CAPZA3, SUMO2P15, MBD3L4, SS18L2P1, RP11-15B17.2, RP11-122C5.2, RPL5P19, VENTXP4, EEF1A1P28, RP11-292K15.2, RP11-735A19.2, LARP7P2, CIMAP3,
OR2V1, ATG4C, PRKCG, DPAGT1, ZNG1E, CNTNAP3, TMEM185AP1, FDXACB1, TRAJ11, RP11-96J19.1, RP11-129H15.4, UPF3AP2, ACER1, RUMY1, RPS3AP29, GDF15, ZFP82, AL355480.1, RP11-345J4.5, MSTO2P, RP11-21G15.1, GPR75-ASB3, CCT6P4, RP11-368P15.2, RP11-267N12.2,
RP11-359H3.1, RP11-95P2.4, FOXD4L3, POU2AF3, RP11-287D1.3, GAPDH, CTC-429P9.4, TDP1, AC011742.5, RP5-966M1.5, MTATP6P24, IGLV7-43, ZNF391, NIPSNAP2, UPP2, MBD3L3, RPS2P7, RP1-130H16.18, RNF183, OR1N1, RPS19P3, RALYL, TEKT5, RP11-861E21.3, COX6CP10,
MCTS2, RP11-440G2.2, ARHGAP19-SLIT1, EXOSC5, PIGF, ZNF565, RP11-61N20.3, SDR42E2, AC009065.1, TSEN15P1, AVPR1A, AMY2A, SLC22A13, AC005102.1, UBE2V1P6, GLB1, RP11-373N22.4, LLNLR-276E7.1, RPL6P8, P2RY11, HMGB1P17, CD320, CLBA1, STEAP4, DENND10P1,
FFAR1, NPY, RP11-362F19.2, RPF2, MSMP, PPP2R1B, SLC5A6, RP11-390G14.1, AC113404.1, AL031664.1, QTGAL, AC010132.11, RP4-654C18.1, OR5AN1, ZFP3, H3P16, ALKBH1, FAM209A, ESPNP, ADAMTS20, TCTN3, PIGFP1, CA9, ZFP37, LL22NC03-80A10.6,
AC092159.1, ANXA2P2, NHEJ1, ALG8, TMEM97P1, PIERCE1, AACSP1, CTD-3006G17.2, CPLANE2, PRR3, PCDHA2, ZNG1B, BCL2L14, RP11-314A20.1, OR7E129P, RP11-365F18.3, RP4-771M4.2, MTND4LP13, GPR135, SYNPR, RPL39P6, TRMT44, CTD-2013N17.1, AC007279.2, TNP2,
RP11-314N13.10, RPL3P7, NEK6, RP11-504P24.3, EIF4BP6, RP11-163O19.8, RP11-81A1.3, GS1-531I17.3, PTCHD4, CENPH, RPS10-NUDT3, RP13-977J11.5, OR52B4, NUTF2P6, SCRT2, ORC5, YTHDF2P1, VN1R107P, E2F6, DAND5, C9orf85, RP11-707G14.8, POM121L14P, PYROXD1, OR7E14P
